# decidualization

Organism: Canis lupus familiaris
Source: Gene Ontology annotations
Aspect: biological process
Evidence codes: IEA electronic annotation; ISS sequence or structural similarity

The cellular and vascular changes occurring in the endometrium of the pregnant uterus just after the onset of blastocyst implantation. This process involves the proliferation and differentiation of the fibroblast-like endometrial stromal cells into large, polyploid decidual cells that eventually form the maternal component of the placenta.

Genes annotated directly (1):
- GHRL (ghrelin and obestatin prepropeptide): involved in, ISS; IEA

Genes annotated directly: involved in, IEA (5):
CYP27B1, DCAF13, NDRG3, TPPP3, VDR

Identifier: GO:0046697
Synonyms: decidual cell reaction
Parent terms: is a developmental process involved in reproduction; is a tissue development; is a animal gross anatomical part developmental process; part of maternal placenta development
